Organism: Homo sapiens
Source: Enrichr library Rare Diseases AutoRIF Gene Lists
Set type: genes associated with a disease
Resource: https://amp.pharm.mssm.edu/geneshot/

Genes (32):
GPC3 HPRT1 NLGN3 DNASE1L3 SELL SHANK3 CKAP4 CUTA ZEB2 ATR RP1 SHH NFIX IGF2 TP63 KCNQ1 SEM1 WT1 NSD1 GAL FBXW4 MTHFR OFD1 MSH2 SYNGAP1
CNTNAP2 NRXN1 MECOM MECP2 ATP1A3 RPGR PHF1

Gene list: Gurrieri syndrome
